# spermidine biosynthetic process

Organism: Drosophila melanogaster
Source: Gene Ontology annotations
Aspect: biological process
Evidence codes: IBA biological aspect of ancestor; IEA electronic annotation; IMP mutant phenotype; ISS sequence or structural similarity

The chemical reactions and pathways resulting in the formation of spermidine, N-(3-aminopropyl)-1,4-diaminobutane.

Genes annotated directly (2):
- SpdS (Spermidine Synthase): involved in, IMP; IBA
- SamDC (S-adenosylmethionine decarboxylase): involved in, IEA; ISS; IBA

Identifier: GO:0008295
Synonyms: spermidine anabolism; spermidine biosynthesis; spermidine formation; spermidine synthesis
Parent terms: is a polyamine biosynthetic process; is a spermidine metabolic process
